Organism: Rattus norvegicus
Source: Rat Genome Database disease ontology annotations
Evidence codes: ISO sequence orthology

Genes annotated directly (1):
- Arid1b (AT-rich interaction domain 1B): ISO from ClinVar PMID:17576681

Further genes annotated to more specific terms (23):
- Tns2 (tensin 2)
- Adcyap1 (adenylate cyclase activating polypeptide 1)
- Gnb2 (G protein subunit beta 2)
- Stim1 (stromal interaction molecule 1)
- Gabrg2 (gamma-aminobutyric acid type A receptor subunit gamma 2)
- Slc17a5 (solute carrier family 17 member 5)
- Myh11 (myosin heavy chain 11)
- Dicer1 (dicer 1 ribonuclease III)
- Gatad2b (GATA zinc finger domain containing 2B)
- Ptpn11 (protein tyrosine phosphatase, non-receptor type 11)
- Acta2 (actin alpha 2, smooth muscle)
- Adamtsl4 (ADAMTS-like 4)
- Chrna3 (cholinergic receptor nicotinic alpha 3 subunit)
- Ticam1 (TIR domain containing adaptor molecule 1)
- Itpr1 (inositol 1,4,5-trisphosphate receptor, type 1)
- Lamb2 (laminin subunit beta 2)
- Sptbn4 (spectrin, beta, non-erythrocytic 4)
- Adnp (activity-dependent neuroprotector homeobox)
- Ngly1 (N-glycanase 1)
- Ep300 (EP300 lysine acetyltransferase)
- Ttn (titin)
- Zfhx4 (zinc finger homeobox 4)
- Orai1 (ORAI calcium release-activated calcium modulator 1)

Disease: pupil disease
Conditions which affect the structure or function of the pupil of the eye, including disorders of innervation to the pupillary constrictor or dilator muscles, and disorders of pupillary reflexes.
Identifier: DOID:238
Synonyms: Afferent Pupillary Defect; afferent pupillary defects; Deformed Pupil; deformed pupils; Efferent Pupillary Defect; efferent pupillary defects
Parent terms: is a eye disease; is a Neurologic Manifestations
Child terms with annotated genes: Pierson syndrome (3); ectopia lentis with ectopia of pupil (1); abnormal pupillary function (2); Miosis (6); Anisocoria (7); Mydriasis (4); Congenital Corneal Opacities, Cornea Guttata, and Corectopia (1)
